Gene list: cerebral neuroblastoma
Species: Homo sapiens
Database: Harmonizome dataset DISEASES Text-mining Gene-Disease Association Evidence Scores
Set type: disease
Association: gene-disease associations from automated text-mining of biomedical literature
Measurement: association by text-mining

Genes (8):
- ENO2 (enolase 2)
- FCGR1A (Fc gamma receptor Ia)
- B3GAT1 (beta-1,3-glucuronyltransferase 1)
- SYP (synaptophysin)
- GFAP (glial fibrillary acidic protein)
- PROS1 (protein S)
- NGF (nerve growth factor)
- ANXA5 (annexin A5)
